Organism: Homo sapiens
Source: Alliance of Genome Resources disease annotations
Evidence codes: IAGP association of genotype and phenotype

Associated genes (1):
- GFI1 (growth factor independent 1 transcriptional repressor): implicated, IAGP

Disease: severe congenital neutropenia 2
An autosomal dominant severe congenital neutropenia that has material basis in heterozygous mutation in the GFI1 gene on chromosome 1p22.1.
Identifier: DOID:0112131
Synonyms: SCN2; severe congenital neutropenia, autosomal dominant 2
Parent terms: is a autosomal dominant severe congenital neutropenia
